microRNA set: GO0086067 av node cell to bundle of his cell communication
Species: Homo sapiens
Database: miEAA, miRWalk GO mature

microRNAs (5):
- hsa-miR-375-3p
- hsa-miR-122-5p
- hsa-miR-296-3p
- hsa-miR-26b-5p
- hsa-miR-342-3p
